Lung-lung Ciliated Cell
Homo sapiens, Enrichr library Tabula Sapiens

Set type: marker genes of a cell type
Resource: https://tabula-sapiens-portal.ds.czbiohub.org/

Genes (100):
- ACTG1 (actin gamma 1)
- AGR3 (anterior gradient 3, protein disulphide isomerase family member)
- ALDH1A1 (aldehyde dehydrogenase 1 family member A1)
- ANXA2 (annexin A2)
- ATP5IF1 (ATP synthase inhibitory factor subunit 1)
- B2M (beta-2-microglobulin)
- BPIFB1 (BPI fold containing family B member 1)
- CALM1 (calmodulin 1)
- CALM2 (calmodulin 2)
- CIB1 (calcium and integrin binding 1)
- CIMIP1 (ciliary microtubule inner protein 1)
- CLU (clusterin)
- CYB5A (cytochrome b5 type A)
- CYP4B1 (cytochrome P450 family 4 subfamily B member 1)
- DYNLL1 (dynein light chain LC8-type 1)
- EEF1A1 (eukaryotic translation elongation factor 1 alpha 1)
- EIF1 (eukaryotic translation initiation factor 1)
- ELF3 (E74 like ETS transcription factor 3)
- EZR (ezrin)
- FAU (FAU ubiquitin like and ribosomal protein S30 fusion)
- FTH1 (ferritin heavy chain 1)
- FTL (ferritin light chain)
- GSTA1 (glutathione S-transferase alpha 1)
- GSTA2 (glutathione S-transferase alpha 2)
- GSTP1 (glutathione S-transferase pi 1)
- H3-3B (H3.3 histone B)
- HMGN3 (high mobility group nucleosomal binding domain 3)
- HOATZ (HOATZ cilia and flagella associated protein)
- HSP90AA1 (heat shock protein 90 alpha family class A member 1)
- HSP90AB1 (heat shock protein 90 alpha family class B member 1)
- IGFBP2 (insulin like growth factor binding protein 2)
- IGFBP7 (insulin like growth factor binding protein 7)
- KRT19 (keratin 19)
- LGALS3 (galectin 3)
- MT-ATP6 (mitochondrially encoded ATP synthase 6)
- MT-CO1 (mitochondrially encoded cytochrome c oxidase I)
- MT-CO2 (mitochondrially encoded cytochrome c oxidase II)
- MT-CO3 (mitochondrially encoded cytochrome c oxidase III)
- MT-CYB (mitochondrially encoded cytochrome b)
- MT-ND1 (mitochondrially encoded NADH dehydrogenase 1)
- MT-ND2 (mitochondrially encoded NADH dehydrogenase 2)
- MT-ND3 (mitochondrially encoded NADH dehydrogenase 3)
- MT-ND4 (mitochondrially encoded NADH dehydrogenase 4)
- MT-ND5 (mitochondrially encoded NADH dehydrogenase 5)
- MYL6 (myosin light chain 6)
- PRDX5 (peroxiredoxin 5)
- PTMA (prothymosin alpha)
- RPL11 (ribosomal protein L11)
- RPL12 (ribosomal protein L12)
- RPL13A (ribosomal protein L13a)
- RPL18 (ribosomal protein L18)
- RPL19 (ribosomal protein L19)
- RPL28 (ribosomal protein L28)
- RPL29 (ribosomal protein L29)
- RPL3 (ribosomal protein L3)
- RPL30 (ribosomal protein L30)
- RPL32 (ribosomal protein L32)
- RPL34 (ribosomal protein L34)
- RPL41 (ribosomal protein L41)
- RPL7A (ribosomal protein L7a)
- RPL8 (ribosomal protein L8)
- RPL9 (ribosomal protein L9)
- RPLP1 (ribosomal protein lateral stalk subunit P1)
- RPS11 (ribosomal protein S11)
- RPS14 (ribosomal protein S14)
- RPS15 (ribosomal protein S15)
- RPS16 (ribosomal protein S16)
- RPS18 (ribosomal protein S18)
- RPS19 (ribosomal protein S19)
- RPS2 (ribosomal protein S2)
- RPS23 (ribosomal protein S23)
- RPS24 (ribosomal protein S24)
- RPS27 (ribosomal protein S27)
- RPS27A (ribosomal protein S27a)
- RPS28 (ribosomal protein S28)
- RPS3 (ribosomal protein S3)
- RPS3A (ribosomal protein S3A)
- RPS4X (ribosomal protein S4 X-linked)
- RPS6 (ribosomal protein S6)
- RPS8 (ribosomal protein S8)
- RPS9 (ribosomal protein S9)
- RSPH1 (radial spoke head component 1)
- S100A11 (S100 calcium binding protein A11)
- S100A6 (S100 calcium binding protein A6)
- SCGB1A1 (secretoglobin family 1A member 1)
- SCGB3A1 (secretoglobin family 3A member 1)
- SCGB3A2 (secretoglobin family 3A member 2)
- SERF2 (small EDRK-rich factor 2)
- SFTPB (surfactant protein B)
- SFTPC (surfactant protein C)
- SLPI (secretory leukocyte peptidase inhibitor)
- SPMIP6 (sperm microtubule inner protein 6)
- TMEM190 (transmembrane protein 190)
- TPPP3 (tubulin polymerization promoting protein family member 3)
- TPT1 (tumor protein, translationally-controlled 1)
- TSPAN1 (tetraspanin 1)
- TUBA1A (tubulin alpha 1a)
- TUBB4B (tubulin beta 4B class IVb)
- UBB (ubiquitin B)
- WFDC2 (WAP four-disulfide core domain 2)
